Organism: Dictyostelium discoideum
Source: Gene Ontology annotations
Aspect: molecular function
Evidence codes: IEA electronic annotation

Genes annotated directly (2):
- cahA (carbonic anhydrase): enables, IEA
- DDB_G0274643 (hypothetical protein): enables, IEA

GO term: carbonate dehydratase activity
Catalysis of the reaction: hydrogencarbonate + H+ = CO2 + H2O.
Identifier: GO:0004089
Synonyms: carbonic anhydrase activity
Parent terms: is a hydro-lyase activity
